Organism: Homo sapiens
Source: Harmonizome dataset HMDB Metabolites of Enzymes
Set type: metabolite
Association: protein-metabolite associations by manual literature curation
Measurement: association by literature curation

Genes (34):
LIPG PLB1 APOC3 PNPLA4 CPT2 LIPF CETP PNLIPRP2 APOA1 MOGAT2 PNPLA3 DGAT1 APOA4 LIPA MGLL CES1 APOB APOE APOA5 CPT1A LPL PNLIP MOGAT1 PNLIPRP1 SLC27A1
DGAT2 CEL MOGAT3 MTTP P4HB LIPC CD36 CPT1B LIPE

Set: TG(20:1(11Z)/24:1(15Z)/22:1(13Z))
Link: http://www.hmdb.ca/metabolites/HMDB50568
